GO0050995 negative regulation of lipid catabolic process
Mus musculus, miEAA, miRWalk GO mature

microRNAs (8):
mmu-let-7b-5p, mmu-miR-122-5p, mmu-miR-125b-5p, mmu-miR-298-5p, mmu-miR-340-5p, mmu-miR-351-5p, mmu-miR-425-5p, mmu-mir-483
